PLSCR1
Homo sapiens, Harmonizome dataset Pathway Commons Protein-Protein Interactions

phospholipid scramblase 1.  (NCBI Entrez Gene Database, 5359)

Link: http://www.ncbi.nlm.nih.gov/gene/5359
Set type: interacting protein
Association: protein-protein associations from low-throughput or high-throughput protein-protein interaction data
Measurement: association by data aggregation

Genes (117):
ABL1, ADAMTSL4, ADCY7, ANXA11, APP, ARNT2, ATG12, ATN1, BACE1, C10orf62, CCDC33, CCER1, CDC42EP1, CKAP4, CNTFR, COX4I1, COX5A, COX6B1, CPSF6, CRK, CRKL, CRY1, DAZAP2, DEPP1, DHRS1,
DLK2, DTX2, EFEMP2, EGFR, ENDOD1, ENKD1, EP300, ERLEC1, ESR2, EWSR1, EXD3, FBLN1, FBXL18, FBXO6, FRAT1, GLRX3, GNAI2, GPRIN2, HEY2, HNF4A, HOXA1, HOXA9, HOXB6, HRG, ILF3,
INTS11, IP6K2, IQCN, KIAA2013, KIF1A, KRTAP4-12, LASP1, LMAN1, LMAN2, MAPK6, MED15, MMGT1, MVP, NDUFB10, NECAP2, NEU4, NOC4L, NPDC1, NR0B2, NTN4, OCLN, OGDH, PCED1A, PDIA3, PGLS,
PHB1, PHB2, PHLDA1, PITX1, PLSCR3, PLSCR4, PML, PRDX4, PRKCD, RAMAC, RASD1, RBL1, RERE, RNF31, SEL1L, SF1, SHC1, SLC25A6, SLC35A2, SLPI, SMCP, SPG7, SPRY2, SRC, STOML2,
TFG, TOMM40, TRAF4, TXNDC5, UBC, UGGT1, VASP, VCP, VDAC1, VDAC2, VDAC3, VSIR, YIPF3, ZBTB16, ZNF581, ZNF638, ZNF764
